GO term: hydrolase activity, acting on carbon-nitrogen (but not peptide) bonds, in linear amides
Species: Aspergillus nidulans FGSC A4
Database: Gene Ontology annotations
Description: Catalysis of the hydrolysis of any non-peptide carbon-nitrogen bond in a linear amide.
Identifier: GO:0016811
Parent terms: is a hydrolase activity, acting on carbon-nitrogen (but not peptide) bonds
Child terms with annotated genes: peptide-N4-(N-acetyl-beta-glucosaminyl)asparagine amidase activity (6); N-acetylglucosaminylphosphatidylinositol deacetylase activity (2); amidase activity (9); arylformamidase activity (6); chitin deacetylase activity (4); glutaminase activity (6); N-acetylglucosamine-6-phosphate deacetylase activity (1); formyltetrahydrofolate deformylase activity (1); succinyl-diaminopimelate desuccinylase activity (1); urease activity (2); N-acylsphingosine amidohydrolase activity (3); fatty acid amide hydrolase activity (1); protein-malonyllysine demalonylase activity (1); adenosine 5'-monophosphoramidase activity (1); omega-amidase activity (1); protein-N-terminal glutamine amidohydrolase activity (1); histone deacetylase activity, hydrolytic mechanism (3); protein asparagine deamidase activity (1)
Aspect: molecular function
Evidence codes: IBA biological aspect of ancestor; IEA electronic annotation

Genes annotated directly (2):
- ANIA_08024 (carbon-nitrogen hydrolase family protein): enables, IBA
- ANIA_07920 (N-carbamoyl-D-amino-acid hydrolase): enables, IBA

Genes annotated directly: enables, IEA (4):
- ANIA_01583 (uncharacterized protein)
- ANIA_04577 (protein fmdS)
- ANIA_03656 (carbon-nitrogen hydrolase family protein)
- ANIA_10675 (carbon-nitrogen hydrolase family protein)

Further genes annotated to more specific terms (46):
ANIA_10210 ANIA_11053 ANIA_05060 ANIA_10079 ANIA_00495 ANIA_04245 ANIA_04823 hisHF ANIA_05068 ANIA_00300 ANIA_02325 ANIA_02333 ANIA_03764 ANIA_06141 ANIA_03809 AN9400 ANIA_08908 ANIA_08169 ANIA_08203 png1 ANIA_03054 ANIA_00232 ANIA_09138 ANIA_09380 gmdB
pyrABCN ANIA_02662 rpdA ANIA_01271 ANIA_03708 ANIA_01852 ANIA_00160 hdaA cpa-1 ANIA_07733 hosA ANIA_10146 ANIA_01197 amdS ANIA_01054 ANIA_10672 ANIA_01782 ANIA_10452 ANIA_00049 gmdA ANIA_01428
